Organism: Homo sapiens
Source: Harmonizome dataset CCLE Cell Line Gene Expression Profiles
Set type: cell line
Association: gene-cell line associations by differential expression of gene across cell lines
Measurement: gene expression by microarray

High expression (275):
ACTA1, PCDHB6, PCDHB17P, PCDH8, PCDHB4, ZRANB1, PCDHB3, TUBGCP2, CNTN5, MMP20, LOC401052, PCDHB2, GUSBP5, SETMAR, DHX32, PLXDC2, SLC2A11, ENPP6, LOC100286925, FREM3, MTG1, HOXC12, GPRIN2, RING1, PSMF1,
ECHS1, DSTN, SUMF1, NPR3, FAM120AOS, PRAMEF12, ABRAXAS2, ZSCAN4, EEF1AKMT2, NINJ1, PCDHB10, LRRC75B, RANBP17, CGRRF1, RBSN, PCDHB7, PPP2R2D, OR3A2, TFCP2L1, PCTP, LOC728819, RASL12, ING2, FBXL13, COMMD2,
PCDHB16, HORMAD1, EN1, BLTP1, TACR3, DCBLD1, DCTD, H3C1, INPP5A, KIF7, PCDHB8, PCDHB5, MGP, GMFB, HEBP2, KLK5, SLITRK6, CTBP2, SMAD6, TRAM1L1, PTPRA, ZNF471, MEX3D, PSMD11, HHLA1,
KLHL34, BTD, THUMPD3, TSPAN2, PHF2P1, ITGB6, TRAPPC8, FER, ZNF135, COL11A2, MPDZ, TATDN2, HTR2A, RAB5A, FAM218A, BCCIP, DSG1, SMAD2, PCDHB12, RAF1, LOC728024, SNX16, CCDC89, ADAMTS5, MAPK1,
CWH43, SUSD5, PCDHGA1, LINC00092, VGLL4, EDRF1, SPECC1L, MAMLD1, CASP6, NSFL1C, WWC2, BCL2L13, OR3A1, PLCD1, ANPEP, HTATSF1P2, H3C8, HACL1, NKAPL, UROS, H2AC8, OSBPL1A, ANKIB1, TSPYL3, ZNF560,
ATG5, CRISPLD2, RTL8A, PCDHB13, ELAPOR2, UBE2D1, INSL6, C1orf50, IMPG1, CRBN, TAOK1, ELF5, CDKN3, CPQ, TTC23, FAM110A, HMGN4, RIPK2, TRIM2, TBC1D20, CCDC6, HOXB-AS3, RLN2, SAMD4A, BPHL,
DSG3, COL9A3, TSIX, TRIM48, LRR1, H2BC5, LRRTM4, SYCP1, GLB1L, MROH2A, SCYL2, LOC100652770, SDR42E1, H2BC8, H2BC17, EFEMP1, PRRT3, WDR86, PSME4, FBN3, PADI2, ARL8B, PIEZO2, DSC2, DNAJC30,
TGFBR1, UFSP2, PCDHB18P, DDAH2, UBE2H, IGFBP5, MEIOC, CNIH1, H2BC6, H1-2, KHDC1L, ZNF418, ZNF511, ZNF518B, VMP1, H2BC9, MEF2A, CIB2, SRI, H2BC10, MKX, CYP7B1, IFITM10, JAKMIP3, MFAP2,
FKBP3, ZNF582, UNC5C, TASP1, ZNF334, USP32, FOXI1, CHML, ELN, MESP1, LIPF, FUOM, KTN1, ID4, TRPS1, TMEM216, SLC10A3, LOC283731, MAPK1IP1L, STK35, CHMP4C, ALX3, PTCHD1, VPS37C, SETD5,
UTP14C, ZFHX4, ENC1, H3C4, SH3BGR, WFDC2, ZMYM5, H2BC7, DNAJC28, MGAT2, PTPRK, GTF2I, TDRD5, RARRES1, EDN2, EXOC4, NAA20, SLC30A2, UFC1, DUSP15, PHYH, MMADHC, DMAC2L, LINC00323, FMO3,
PALM2AKAP2, TMCC1, H2AC17, MYL5, RGN, H2BC12, EMD, H4C8, PDE8B, PALLD, TMEM100, PRR16, TSC22D2, PIK3C2A, ACTR10, PMEPA1, CUL4B, PFN2, HMGCLL1, TF, SNRPB, WNK2, DRC11, ZNF33B, B3GALT4

Low expression (542):
METTL15, SRP14, CELA1, TCP11, GARIN3, TRAV13-1, CXCL9, RNASE2CP, ITIH3, VPS39, LCORL, EPS15, ADCYAP1R1, PIH1D1, GSR, SPMIP10, TBATA, BAALC, PRR18, LOC100507277, SYPL2, RAD9B, LOC284023, ARHGEF15, PCDH15,
FLT3, PSG4, DIO1, TMEM88, CCDC170, KRT37, TEKT5, CARD18, FDXACB1, LINC00112, HAVCR2, OTX2-AS1, KYAT1, LOC440117, TTTY11, COA1, SASH3, HTR1B, PRKN, UIMC1, APOC3, TBP, TTLL10, TSLIG3B, SLC25A42,
TRPV3, SLC24A2, USH1G, RASGEF1B, PHF20L1, FAM120C, ADAM7, PRX, RTL3, TAS2R50, ZCCHC4, LRFN2, ARHGAP36, KRT33B, PTEN, PUS3, SLC22A24, ZC3H7B, TPM3, AIMP2, ADAM30, CA5BP1, DIPK2B, TKTL1, CLDN14,
GPX5, COX7B, IGLV9-49, ZFAT, FXR2, LOC401320, PNOC, BTNL2, FYRD1, PNMA3, CRH, KIFC2, ENPP3, FCN3, PNLIPRP3, DNAAF6, TCAP, CMTM5, TAS2R41, CDKL5, FEZF2, ZNF541, KCNA3, ERMARD, LOC143188,
PLEK, NAA11, DNAJB8-AS1, AIMP1, YAF2, LINC02078, IPO8, CIROZ, CDH6, LOC100507316, GPC5, NUDT4, TSHB, TMEM218, UGT3A1, GAL3ST2, S100A12, KDM6B, CYC1, CTR9, SIRPB2, GABRD, MYRF-AS1, THYN1, DIS3,
RTP3, PKNOX2, SSX3, NDUFA1, ABCD2, ATP6V1G3, EN2, ZC3H12B, ZCRB1, NMUR2, GIP, TMEM143, CASR, RTL9, LCE2B, TAL1, SMCO1, LENEP, SPATS1, RSPH3, FAM120B, PKHD1, ACTN3, TFF2, NTRK3,
WDR27, TOMM7, NIM1K, PCNP, MAGIX, UPK1B, TAF1B, SYN1, PPP2R2A, MC5R, SPANXA2-OT1, GIPR, EPHA6, ACAD8, BEAN1, CHST1, BRME1, CARS2, CLECL1, C11orf16, FBXO15, NNAT, CLRN3, IGF1, SCN2B,
EDARADD, KIAA0319L, SMCP, PGLYRP4, LOC100499194, OR3A3, NOD1, FBXO44, DRAXIN, ZC3H6, CCNG1, PLD2, SRRM4, LY6G6F, ERN1, CXCR2, CNNM2, AMBP, SAGE1, ING1, CCR1, LOC100505727, SIGLEC6, NXPE4, GNAO1-AS1,
PRSS58, LHCGR, LTA, GARS1, IDO2, PEBP4, METTL3, ITGA10, KRTAP4-5, C8B, CPOX, SLC19A4P, HGFAC, DHX15, APOBEC1, GTSF1, POLR1E, HUS1B, ZNF451, OR2J3, SPAG6, NCDN, CLEC1B, PLA2G2A, ABCB4,
MEIOB, GAL3ST3, SYT6, WNT2, COL5A3, LBP, LOC100506585, CAAP1, LOC284632, BUB3, TDRG1, TREML2, CRYGS, CD101, CLSTN2, NELL1, LRRC25, TRAK1, PTPRH, CSF2RB, SSBP1, LOC728743, POU6F2, PGK1, SLC33A2,
HAGLR, KCNJ5, ELP3, C1orf105, SHISAL2A, BRWD1-AS1, PAX8, CHST5, TOMM5, LINC00208, EEF1A1, CABP5, LOC100130815, PSG11, HPS4, TMEM181, JAK3, DUSP21, FOXK1, RNF113A, DMBT1, DEPDC5, SAMD10, IL3RA, HAS1,
CR1, HK2, HECW1, DOK5, PDCD2, ELMO1, NAA38, DRP2, SLC14A2, USH1C, TENM4, CBARP, DPM3, SLC45A1, UBXN8, SPATA31F1, CD86, PACRGL, GALR3, BIRC7, PPHLN1, ADAMTS12, HBD, SOX5, CD3E,
IKZF1, ATP5MC2, CD99P1, SEPTIN4, CPAMD8, MRPS27, ST7L, BTF3, ZNF746, AP1AR, THAP2, CCDC70, GNRH2, PER1, PHF24, KRTAP2-2, GRM2, NUDT2, HRH3, B3GAT3, GPR78, DDX56, COMMD6, OBI1, SLC17A1,
CDH17, SMPX, LOC286359, MYOZ3, IGKV4-1, PRSS21, FOXRED1, CCL26, LOC100506548, ZNF341, OR10C1, MYCBP2, ST8SIA2, TAAR5, ARHGAP15, FBXO10, SLC38A2, ADAMTS15, UPP2, CHMP7, CPSF1, HTR1A, KRT76, CACNB1, AOC4P,
FGL1, RUNX1T1, UBAP2L, PHB2, OPRM1, CC2D2B, C1QB, UBA1, GPR6, GRIK1-AS1, DHRS9, RGR, SSTR3, CTAGE1, ZC3H10, MNDA, C1QTNF7, SLC25A6, FETUB, OLFML1, TNFSF18, GNG3, PRSS50, SLC20A1, OR5J2,
ZDHHC14, MORF4L2, LOC100130987, TSPAN7, IGLV3-10, MAOB, PLAA, TACR2, PPIA, CARNMT1, KIF26B, UTY, PRDM10, TEDDM1, FGF8, NAA80, ABHD10, LOC100505853, DEFB118, KLK14, RTN4RL2, ANO3, ARK2C, GXYLT1, CRX,
MSANTD2, HRG, PSMB1, SCGB2A2, ARL3, TAFA4, DIPK2A, C3P1, OXER1, ARMC3, ZNF436-AS1, ALDH1A2, TGM6, SMYD5, PDZD8, SESN2, COPE, TUSC7, SLC2A13, PRKCG, SV2B, CLDN19, CCDC25, APEX2, VMO1,
RCVRN, KCNQ1DN, KRT38, MAN1C1, TAS2R39, LINC00593, NFRKB, PER3P1, PIPOX, INTS10, HCCAT5, F10, STPG3, REG1CP, PCID2, MYO1A, PTCD2, TRIM66, DCUN1D2, ADH1B, SVEP1, NOVA1, RPGR, CSMD3, GZMK,
CWF19L1, CDC42, EXTL3, PRRG3, KCNJ4, SLC17A4, FCER1G, MRAP, FBXL15, VPS26B, LOC100129617, HNRNPA2B1, LOC100506526, DEFB125, EQTN, C3orf18, CELA2A, GRHPR, LINC00326, MOB3B, SRRM1, KLF15, GP5, FAM78A, SALL3,
CCND2, NFATC4, VSIG4, HLA-DOA, CLNK, PDE6D, IL4I1, GLI4, OAF, KIR2DL4, TYRO3P, AKR7A3, TSNARE1, B4GALNT2, PSMD10, PEF1, PEX5L, POU2AF2, MBLAC2, TCL1A, GNAT1, ZFX, ZMAT5, LILRB2, IGSF21,
MPP4, ODF1, GPR101, PIGA, GALNT5, DFFB, RHOJ, LVRN, TRUB1, CFAP107, KLF17, DNAH6, LARP7, JRK, CALN1, IFT74, PECAM1, C1QBP, CCDC83, PHACTR3, CPA1, LOC100505774, UQCR10, TSPEAR, PDHA1,
NR1H4, FABP3, MICOS10, HPD, KIRREL3, ITPRID1, CEACAM7, RTEL1, COL27A1, HAND1, OR51M1, CRMA, BRCA1, SLC8A3, EIF2S2, DSCAM-AS1, CAMK2B

Gene list: HCC38
